Antimicrobial Peptides R-HSA-6803157
Homo sapiens, Enrichr library Reactome 2022

Set type: genes taking part in a curated pathway
Resource: https://reactome.org/download-data

Genes (89):
ATOX1, ATP7A, BPI, BPIFA1, BPIFA2, BPIFB1, BPIFB2, BPIFB4, BPIFB6, CCR2, CCR6, CD4, CHAMP1, CHGA, CLU, CTSG, DCD, DEFA4, DEFA5, DEFA6, DEFB1, DEFB103A, DEFB104A, DEFB105A, DEFB106A,
DEFB107A, DEFB109B, DEFB110, DEFB112, DEFB113, DEFB114, DEFB115, DEFB116, DEFB118, DEFB119, DEFB121, DEFB123, DEFB124, DEFB125, DEFB126, DEFB127, DEFB128, DEFB129, DEFB130A, DEFB130B, DEFB131A, DEFB132, DEFB134, DEFB135, DEFB136,
DEFB4A, ELANE, EPPIN, GNLY, HTN1, HTN3, ITLN1, LCN2, LEAP2, LOC124904439, LTF, LYZ, PDZD11, PGLYRP1, PGLYRP2, PGLYRP3, PGLYRP4, PI3, PLA2G2A, PRSS2, PRSS3, PRTN3, REG3A, REG3G, RNASE3,
RNASE6, RNASE7, RNASE8, RO60, S100A7, S100A7A, S100A8, S100A9, SEMG1, SLC11A1, TLR1, TLR2, TRIM21, TSPAN32
